Gene set: 12782714-TableS3b
Species: Homo sapiens
Database: Harmonizome dataset GeneSigDB Published Gene Signatures
Study: PMID:12782714
Link: http://genesigdb.org/genesigdb/signaturedetail.jsp?signatureId=12782714-TableS3b
Set type: PubMedID
Association: gene-PubMedID associations by PubMedID of publication reporting gene signature
Measurement: association by data aggregation

Genes (25):
- LYN (LYN proto-oncogene, Src family tyrosine kinase)
- CD1D (CD1d molecule)
- NFE2 (nuclear factor, erythroid 2)
- FCN2 (ficolin 2)
- S100A1 (S100 calcium binding protein A1)
- SIGLEC5 (sialic acid binding Ig like lectin 5)
- PRKACA (protein kinase cAMP-activated catalytic subunit alpha)
- RNPEP (arginyl aminopeptidase)
- RNASE2 (ribonuclease A family member 2)
- CSTA (cystatin A)
- TUBB1 (tubulin beta 1 class VI)
- KLF4 (KLF transcription factor 4)
- ASGR2 (asialoglycoprotein receptor 2)
- CSF3R (colony stimulating factor 3 receptor)
- IL15 (interleukin 15)
- CDKN1C (cyclin dependent kinase inhibitor 1C)
- EFNB3 (ephrin B3)
- IMPA2 (inositol monophosphatase 2)
- DYSF (dysferlin)
- SULT1A3 (sulfotransferase family 1A member 3)
- CD36 (CD36 molecule (CD36 blood group))
- CASP1 (caspase 1)
- CYP4F2 (cytochrome P450 family 4 subfamily F member 2)
- MNDA (myeloid cell nuclear differentiation antigen)
- S100A12 (S100 calcium binding protein A12)
